# long QT syndrome 10

Organism: Rattus norvegicus
Source: Alliance of Genome Resources disease annotations
Evidence codes: IEA electronic annotation

A long QT syndrome that has material basis in dominant inheritance of mutation in the SCN4B gene on chromosome 11q23.3.

Associated genes (1):
- Scn4b (sodium voltage-gated channel beta subunit 4): implicated via orthology, IEA based on SCN4B (Hsa)

Identifier: DOID:0110651
Synonyms: LQT10; SCN4B-RELATED CONDITION
Parent terms: is a autosomal dominant disease; is a long QT syndrome
